local neuron
Drosophila melanogaster, FlyBase phenotype annotations (phenotypic class, or the anatomical structure affected)

Neuron of the central nervous system that has the majority of its inputs and outputs in close proximity within the same region of the neuropil. Some arbors may spread outside of the region, but without sufficient polarity to define the neuron as an input or output neuron.

Identifier: FBbt:00051493
Synonyms: local interneuron
Parent terms: is a interneuron
Child terms with annotated genes: antennal lobe local neuron (7)

Genes whose perturbation gives this phenotype (1):
- para (paralytic): para<R-C> (adult stage, heat sensitive) PMID:34475263; para<R-H> (adult stage, heat sensitive) PMID:34475263

Further genes annotated to more specific terms (6):
chinmo D ems mAChR-A N spdo
